CREB3 (cAMP responsive element binding protein 3)
Homo sapiens, ChEA3 tissue library, skin

Content: genes co-expressed with the factor in samples of this tissue

Co-expressed genes (300):
PPIB, PSMB5, DAD1, NEDD8, SH3BGRL3, OST4, MRPS24, CUTA, SERF2, NTMT1, AC027612.6, MRPL27, PSMB3, ILK, ATP5MC1, BOLA3, NDUFA7, WDR83OS, PARK7, MEA1, SNU13, TRAPPC2L, NDUFAF3, NOP10, SCAMP3,
SCNM1, C19orf53, PNKD, POMP, LGALS1, GNG5, HAX1, PSMB7, POLR2L, SELENOM, RNASEK, RTL8A, TPI1, MRPS18A, SSR4, SEC61B, MYL12B, ARF4, EIF3I, SSR2, SDF2, NDUFB10, CALU, TMEM258, MYL6,
APOBEC3C, PSMB1, COPS6, CIAO2B, LAMTOR1, NDUFC1, NDUFA2, COMMD1, ERAL1, UQCC2, MRPL36, LAMTOR2, TTC1, MRPL17, FXYD5, FIBP, NBDY, AARSD1, VKORC1, NDUFB9, OSTC, DYNLRB1, GTF3C6, SRPRB, ECHS1,
NUTF2, TMEM179B, ELP6, PSME2, EIF2B3, SOD1, C14orf119, LSM1, TMEM208, COX4I1, NDUFB8, ATP5PF, BLOC1S1, NSMCE1, MRPL43, PSMB6, MRPL22, RTF2, MRPS11, CHMP4A, RHOC, C11orf98, SF3B5, ELOB, UQCR11,
COA3, NDUFA6, RPS4Y1, EXOSC1, MRPL14, IFITM3, SERPINB6, MTLN, NDUFS8, COX14, RP11-49K24.6, LSM10, CINP, ANXA5, DYNLT1, MIEN1, MTCH2, MRPL54, ROMO1, PSMA1, PSMA5, SNRPC, PHPT1, SNRPD2, MYL12A,
CLIC1, TRAPPC4, LAMTOR5, AP2M1, DKK1, BEX3, PSENEN, PDZD11, COX6A1, ATOX1, BUD31, MRPL53, SDHAF2, TRAPPC1, NDUFA13, TOMM5, PFDN1, PPP1R7, COPS4, CYB561D2, SEC61G, KDELR3, UBE2V1, ATRAID, CKLF,
ARPC3, GEMIN7, MRPS14, TPI1P1, MTFR1L, NDUFA8, POLR2G, HIGD2A, COMMD3-BMI1, POLR2I, VAMP5, SPCS2P4, S100A6, TCEAL3, COMMD9, HINT1, SAP18, ZNRD2, BNIP1, CHCHD1, NDUFB3, NDUFA3, TMEM14C, EMP3, TIMM17A,
TCTA, TIMM23, ATP6V0D1, NUDT2, TXN2, AKIP1, ZFAND2A, NDUFB6, UQCR10, UBE2L3, GLT8D2, DGUOK, ATP5PO, NANS, RANGRF, NOP16, EIF4E2, CHCHD5, NDUFB2, SYNJ2BP-COX16, RP11-500M8.7, PFN2, MRPL33, VPS25, LSM12,
PRR13, ARMCX6, UBB, CTD-2192J16.15, SDHB, AK1, PSMB2, RNF181, STT3A, DYRK4, GMPPA, ANXA2P2, YIPF3, YIPF5, NME1, MCRS1, MED27, KGD4, NDUFV2P1, CDC26, IFITM2, TIMM10, TMEM60, KRTCAP2, MRPL18,
NDUFV2, NDUFAF2, NAA38, PSME1, S100A13, ATP5MF, GSTT1, ERI3, SMIM26, MRPS21, TMEM126A, OTUB1, CCDC167, EDEM2, YIF1A, NDUFB7, DDOST, CISD1, ALG5, FAH, GOSR2, TMEM35B, PRAF2, GPX8, ARL3,
EMC4, USE1, PSMB4, ATP6V1F, EMC3, AIMP2, GTF2A2, TIMM22, LDOC1, NDUFA11, PAM16, ARPC1A, PRDX6, STYXL1, DDX47, ANXA2, DDAH1, RABAC1, MRPS33, DPCD, FTLP3, CETN2, DRG2, NDUFB11, MPV17,
YIF1B, GPX4, UQCC5, MRPL40, UXT, NDUFA12, RPP21, DPAGT1, POLR2F, SPCS2, AC004057.1, TMEM219, CDR2L, C1DP1, FMC1, CUEDC2, PRDX2, PSMC4, ATP5MC2, SAT2, ATP5F1C, POLR3K, RAE1, RPS19, FDX2
